Set: RKO
Species: Homo sapiens
Database: Harmonizome dataset COSMIC Cell Line Gene CNV Profiles
Set type: cell line
Association: gene-cell line associations by copy number variation of gene across cell lines
Measurement: copy number variation by microarray

Low copy number (8):
- H2BC20P (H2B clustered histone 20, pseudogene)
- H3C14 (H3 clustered histone 14)
- H4C14 (H4 clustered histone 14)
- H2AC19 (H2A clustered histone 19)
- MLLT10 (MLLT10 histone lysine methyltransferase DOT1L cofactor)
- DNAJC1 (DnaJ heat shock protein family (Hsp40) member C1)
- GMDS (GDP-mannose 4,6-dehydratase)
- CCSER1 (coiled-coil serine rich protein 1)
